TG(18:4(6Z,9Z,12Z,15Z)/18:2(9Z,12Z)/20:4(8Z,11Z,14Z,17Z))
Homo sapiens, Harmonizome dataset HMDB Metabolites of Enzymes

Link: http://www.hmdb.ca/metabolites/HMDB55448
Set type: metabolite
Association: protein-metabolite associations by manual literature curation
Measurement: association by literature curation

Genes (34):
- APOA1 (apolipoprotein A1)
- APOA4 (apolipoprotein A4)
- APOA5 (apolipoprotein A5)
- APOB (apolipoprotein B)
- APOC3 (apolipoprotein C3)
- APOE (apolipoprotein E)
- CD36 (CD36 molecule (CD36 blood group))
- CEL (carboxyl ester lipase)
- CES1 (carboxylesterase 1)
- CETP (cholesteryl ester transfer protein)
- CPT1A (carnitine palmitoyltransferase 1A)
- CPT1B (carnitine palmitoyltransferase 1B)
- CPT2 (carnitine palmitoyltransferase 2)
- DGAT1 (diacylglycerol O-acyltransferase 1)
- DGAT2 (diacylglycerol O-acyltransferase 2)
- LIPA (lipase A, lysosomal acid type)
- LIPC (lipase C, hepatic type)
- LIPE (lipase E, hormone sensitive type)
- LIPF (lipase F, gastric type)
- LIPG (lipase G, endothelial type)
- LPL (lipoprotein lipase)
- MGLL (monoglyceride lipase)
- MOGAT1 (monoacylglycerol O-acyltransferase 1)
- MOGAT2 (monoacylglycerol O-acyltransferase 2)
- MOGAT3 (monoacylglycerol O-acyltransferase 3)
- MTTP (microsomal triglyceride transfer protein)
- P4HB (prolyl 4-hydroxylase subunit beta)
- PLB1 (phospholipase B1)
- PNLIP (pancreatic lipase)
- PNLIPRP1 (pancreatic lipase related protein 1)
- PNLIPRP2 (pancreatic lipase related protein 2 (gene/pseudogene))
- PNPLA3 (patatin like domain 3, 1-acylglycerol-3-phosphate O-acyltransferase)
- PNPLA4 (patatin like domain 4, phospholipase and triacylglycerol lipase)
- SLC27A1 (solute carrier family 27 member 1)
